Organism: Homo sapiens
Source: GTRD 20.06
Method: at least one ChIP-seq meta-cluster of the factor in the promoter, -1000 to +100 bp from the transcription start site

Bound genes (1008):
ZFP36, FAM90A1, ZNF451, YWHAB, ASH1L-AS1, EIF4B, NOL10, CNPPD1, RASSF2, SETD1A, G6PC3, RRP8, FAM76B, EXOSC4, MBD4, SYNC, RASGRP4, SMG1, ZSWIM9, RAC1, PRDX3, ENSG00000225511, ARHGAP45, IQGAP1, DLG1,
SAE1, HDAC11, AC009086.2, MAP3K6, DAP3, AL583722.2, EIF5, CRYBG2, EPHX2, SYNCRIP, KLHL26, CLK3, AP004609.3, ENSG00000252839, CRHR1, SOCS5, COX7C, TMEM87B, MINDY1, ZNF821, CCND2, ACTMAP, ENSG00000197912, CNDP2, AL591926.5,
CASP8, AC079313.2, NTAQ1, ILK, RSU1, FN3KRP, MICOS13, UBE2Z, ACTL6A, PKD1, PRCC, ACP5, FAM86B3P, ACSBG2, FOSL2, SIVA1, RGS14, SGF29, CDC34, ZSCAN26, NECAP1, ABHD2, PDCD1, BTBD2, GNAI2,
AP000892.1, SHISA5, HROB, ZSCAN22, LACTB, CEP164, GMFB, RAN, C19orf25, RBM39, RAB43, MIR3180-5, KIAA0319, FAM111A, ITGA5, FHL1P1, ZNF691, ZC3H12A, PRSS8, SPAG1, SYMPK, EEF2KMT, KIFC3, TNNT1, SSBP2,
ENSG00000225521, NUP85, ATG13, TAF5, MTMR4, CMIP, INPP5A, ZNF596, GSEC, WIPI2, RIPOR1, NDRG4, PSRC1, DPF1, GFY, AC007686.3, ENSG00000223734, AP1S3, AP001107.3, ZMYM4, EIF3A, AC008686.1, ZMYM5, RNVU1-32, ENSG00000239985,
SH3BP5L, C17orf58, AC022182.1, USP14, SALL2, TSPAN32, HCFC1R1, ARHGAP26, ENSG00000237118, ARFGEF2, ABHD14B, SERBP1, ENSG00000257221, STRN4, ENSG00000267484, PPM1N, CORO1A, LOC642361, FGFR4, RNF38, AC012615.4, GAPVD1, DAO, LINC01671, MACIR,
GNAS, GSTO1, C2CD2, TKT, ATP5PD, ZCCHC24, LINC01605, MEX3D, TSPAN14, KANK2, PSMD4, FOXK2, L3MBTL1, GSTA4, AP000944.1, PCLAF, CRTC3, TVP23B, SEPTIN5, SNORA71D, RPL26L1-AS1, OTUD6B-AS1, ENSG00000237276, ACAA1, ENSG00000277922,
FKBP2, C11orf98, STK4-DT, ITGB2, TXLNA, SCARB1, ACVR2A, NUP133, RPS6KA2, MTMR9LP, ENSG00000228903, IQUB, LINS1, XRCC3, JCAD, DHPS, DOP1B, THOC6, ENSG00000272896, FYN, SLC41A2, FHIP1B, TRIP4, AC013565.3, FBXL6,
AVPR2, YY1AP1, HBE1, TMEM30A-DT, TNFRSF10B, ATN1, ENSG00000225387, SNX29, PGAP2, Z93930.2, SAR1B, NCOA2, PSMB6, KIDINS220, VILL, PCBP2, ENSG00000279066, ZNF852, NAPA, PTPN22, LRRC56, CCS, LINC00964, CCT6P3, RTN2,
FOXN2, RPL26L1, C11orf21, CDNF, RNF144A, RNA5S12, INPP5F, PNPLA6, CSNK2A2, TMED7, TAF9, ENSG00000280035, STX5, PSD4, SLC16A5, H4C16, MCAM, DENND10, USP32, IQSEC1, EMP3, EPS15L1, ENSG00000282508, CYRIB, AC137834.2,
PIERCE1, ARHGEF2-AS2, ENSG00000278876, DNAJC21, PDXK, AATBC, ANXA2, USF1, CARD8, CDC42BPG, NPM3, DNASE1L1, CLN3, C22orf23, CDC25A, APOBR, IFT122, ASIC1, ZFP91, METAP1, XPR1, PLAUR, ENSG00000163156, AC027682.3, PRRT2,
LPAR1, CD274, TMBIM1, PRKD2, SELENBP1, E2F3, CHD4, IFT38, CHD9NB, UQCRC2, AL358790.1, HSCB, PKIG, AC114489.1, ASAP3, ST20-MTHFS, AP3M1, VEGFA, CHCT1, RPUSD4, ICMT-DT, DTX4, AMMECR1L, GNB2, ATL3,
PKM, BMF, FAM27B, FP565171.1, ENSG00000278077, RPL6P3, ENSG00000268614, MAN2A2, NSD3, CLTA, MGAT3, UBAP2L, ATP5MC1, ZNRF2, CHEK2, RNU6-859P, ENSG00000264538, AL136131.2, KCNH2, RALGDS, POLR1HASP, SLC25A14, SRGAP2, DENND4B, PPP1R3E,
NCOA4, LSP1, TAMM41, ENSG00000213999, ENSG00000283196, ENSG00000233937, SMG1P5, ENSG00000237499, TIGD3, DIABLO, WDR20, ODF2, NOL4L, ENSG00000277830, RALY, AC087623.2, PRXL2B, AC099508.1, AC118344.1, G6PD, HTT, NTNG2, SCIN, PPAN, ISG20,
HARBI1, ITSN1, RPS15A, FANCE, MAD1L1, WDR45, SLC35E3, MYRF-AS1, KCNAB2, NFATC4, PRKACA, ARID3B, SLC25A39, AC006449.6, RBM4B, RHOA, PTK6, RNF220, ACTR3, RAB10, ERAP1, RIMBP3, TMEM277P, LMNA, GIGYF2,
HTD2, AC020765.2, C20orf204, PTTG1IP, DUSP22, CRACR2B, PTPN18, TMEM79, MSMP, NFIC, LRRC45, ARHGEF7, BORCS7, KAT6A, LOC101928965, BRSK1, SMN2, FBXO27, TRMT112, SHARPIN, DDR1, CAPG, ENSG00000272523, LRSAM1, NCOR2,
ENSG00000245059, CRYAB, SLC25A45, PPFIA3, SHFL, CPT1C, PYCR3, IGLV6-57, ETS2, C19orf38, AC142472.1, SLC3A2, STX5-DT, MYCBP2-AS1, FOXK1, RPL10P15, ELOC, CAPZB, ASB7, BRD2, ATAD2, MARK4, ARHGAP17, ZNF524, MTRF1L,
AC073957.1, AIF1, MAEL, SLC2A1, PPAN-P2RY11, LAGE3, CACNB3, SDHB, CTHRC1, CACUL1, CSRNP1, TPM4, CNP, EIF4E, ENSG00000272277, ENSG00000279861, WDFY3-AS2, NPEPPS, AK3, DCAF10, FBXL12, ERCC1, AFG3L2, TRIM24, ZBTB37,
NCAPG, CKS2, MOGS, TMC6, ENSG00000279865, CNOT6, ENSG00000278050, TAOK3, ZMIZ2, USF3, NUP98, PBX2, ALDOA, KRABD3, CCDC33, MYL11, LTAP1, ENSG00000258086, STXBP2, CENPQ, FOXS1, LYRM7, LRRC37B, BAD, AP1S1,
HDDC2, ESRRA, FXYD1, RPL17P2, ENSG00000248996, IST1, ENSG00000267278, MATCAP1, CCL5, DACT3-AS1, TMED7-TICAM2, ENSG00000261717, CHLSN, CCDC12, AL355001.2, MST1R, ENSG00000238045, ADAMTS10, PPP1R37, SIRAL1, RN7SL657P, GINS3, SERINC4, NOMO1, AC024610.2,
MIR4530, PTRHD1, CTTNBP2, TTLL4, PDIA4, P2RY6, PLEKHM1, FAM89B, DCAF16, TEDC1, UIMC1, RPL12, CUEDC2, AC105935.1, TRAPPC14, AK6, PPARA, LOC101929609, GRK6, CDC25C, ENSG00000278144, L1CAM, TOB1, PDZK1IP1, APOBEC3G,
HNRNPR, HSP90AA1, ENSG00000247699, RHBDF2, CCDC87, CCZ1, CASP7, CPAMD8, RUBCNL, RELL1, SLC27A1, ARSA, LCNL1, ZNF385A, ILRUN-AS1, HMG20B, CBLN3, SPPL2B, HADHB, AL512625.2, DCUN1D2, Metazoa_SRP, OMA1, PTPRU, RAB7B,
CC2D1B, RHEB, ADAMTS14, TK2, ARHGEF2, RPL39L, RPL8, ENSG00000235370, PIGG, MAG, RPS28, DNAJB1, TCTN3, MRPL49, LOC101927793, DHX30, PARN, STIM2, LRRC23, FTX, DNMT3B, MIR153-1, RNFT2, PNRC1-DT, EP300,
KANSL2, H4C1, EBI3, AIFM1, MRPL20, SNCG, ARRB1, ARHGEF1, FAM138E, PEX14, INO80E, ENSG00000267334, BAIAP2, PTPN7, CHMP3, ADD3, S100PBP, CIRBP-AS1, MIRLET7I, PRKRA, CSE1L, ENSG00000277599, RGCC, TMEM141, TCF4,
DDB1, ARPC5, ENSG00000279599, MTFR1L, PHF19, PABPC1, KLHL22, PABIR3, CCDC88B, LTBP3, CSNK1E, LINC01353, MFSD12, TSPOAP1, SAMD11, ENSG00000233806, RNF216P1, STK26, RNF44, CRYZL1, PGF, FAM178B, PARP10, SEC14L1, CATSPER1,
WDFY3, NEAT1, ENSG00000258082, FOXP4, RAB30, FOXA3, AP2A1, YWHAZ, AL132801.1, TFCP2, U2AF2, GATA1, RNU5F-1, PFKP, SMAP2, SLC23A1, B3GNT8, FAM86EP, FCER2, MRI1, ENSG00000223508, NBPF11, CDON, PPP1R27, NAE1,
AL627230.4, ENSG00000258982, SPTBN4, TMEM170A, HYPK, PRKAR1B-AS1, APOBEC3C, HDAC7, MIRLET7IHG, LPXN, DMAP1, Y_RNA, ENSG00000260714, YY1, BRPF1, CYB5D1, ATP2B1, FAM89A, RETREG2, RAB5B, XBP1, ADK, POLR2J, EPS8L1, PPM1J,
TRIP6, PHLDB1, MAPK12, ENSG00000255432, UNC93B1, ARL5A, ANGEL2, CDC50A, LRP8, MTCL2, ACKR1, MIR1282, AKNA, ENSG00000253917, RRAS, CBFA2T3, ZFAS1, ENSG00000280247, EOLA1, RYR1, DLG4, SCLY, KCTD2, ENSG00000130703, NKPD1,
PNRC1, EPDR1, BSDC1, BACC1, CFLAR-AS1, CCM2, MPDU1-AS1, GPR55, AC010336.3, DACT3, FGGY, LINC01145, AC135048.3, BLVRB, CD22, ATP6V0A2, INTS4, TAPBP, DDX54, COQ8A, TRIM27, KHNYN, MAP3K14, CBR3-AS1, SDSL,
LINC01128, YJU2, KDM1B, MYL6B, AC013403.2, NIPBL, AGPAT3, EHD1, TMEM91, TREX1, PRKAR1A, CKAP5, SQSTM1, ACAP2, FIZ1, TMLHE, FLOT2, PHF13, SHMT2, CTDSPL, STAG3L5P, CENPX, RUMY1, HNRNPA0, SH2D3C,
NT5DC4, CEP57, PHF5A, PLOD1, NUP155, POLD1, GOLGA7, DAZAP1, LRWD1, KIN, COLGALT1, EEPD1, SFSWAP, COQ8B, TPMT, CDKL1, HLA-A, FCHO1, CA5B, AC010319.3, ENSG00000261595, AL662884.1, AL353801.3, MAP3K3, C19orf53,
SEPTIN8, ZNF358, TNRC6C, EOLA1-DT, ZNF83, MIR3667HG, FRG1HP, AQP1, STAU1, HS1BP3-IT1, EIF1AX, ENSG00000231684, ST20, MEF2A, DBP, TMEM248, DDX6, YARS1, AP4B1, ITGB2-AS1, SRD5A3-AS1, GLB1L2, CSNK1D, UPK2, IPO5,
BBLN, RASSF4, TAFAZZIN, RACK1, MARK2, WDR6, EIF4EBP2, ATF5, MYRF, AP1B1, ATAD5, LINC00957, RNU2-58P, PYM1, IL2RB, KIAA2013, CCZ1B, PPIA, PURG, UQCC5, ACADVL, SPOP, MAST3, GGT7, ZNF865,
TSC22D4, TREML2, CUL3, FAH, MYH9, NDUFS2, AGBL2, SP1, YPEL4, AC004908.2, CIC, SPRY3, FBRS, TOB1-AS1, CCDC71L, AC008655.2, SPECC1, SH3BP2, MSRB2, PITRM1, GUK1, CRKL, USP45, SLC12A4, TCAM1P,
SYNGR2, PJVK, SMG1P3, UBTD2, ADGRG1, SPN, ZNF428, KGD4, MGAT4B, GRPEL1, CRTC1, TNFSF12, RCOR3, RN7SK, ISOC2, CHST12, APOBEC3D, PHF1, TMEM116, CCDC187, OTUD6B, ENSG00000228265, RGL1, ABL1, LOC124900275,
SLC26A11, MKLN1-AS, AC128709.1, PRX, LONP1, BCS1L, AC026458.2, ANKRD13D, GAS5, TSPOAP1-AS1, MARCHF9, RAB11B-AS1, WDR54, ENSG00000142539, AGFG2, EPS8, MINK1, TMED1, MCOLN1, MADD, SSH1, ENSG00000259953, DCLRE1B, ZFYVE21, NAA38,
SLC38A5, MCRIP1, TONSL, LINC00877, RAD17, ZNF256, SCAMP3, LINC02912, ENSG00000166272, MAJIN, RNASEK-C17orf49, NPHP4, LIG1, NEK6, RAB26, FAM185A, DNAJB11, GK5, NR4A1, PPM1F, ECHDC2, PRDM8, AC005537.1, ATP5F1C, RNU1-2,
ZNF511, BAIAP3, MROH6, PNCK, CASTOR1, ENSG00000248092, IPO13, AC131212.1, ENSG00000267532, LMO4, GRK2, RPL35A, HRAS, LOC124900430, LAPTM4A, TMEM164, WRN, CIRBP, PDCD5, WDFY2, RAB11A, TRAPPC9, CATSPERD, ICMT, IPO8,
NRSN2-AS1, FCMR, AC096920.1, ENSG00000255073, TADA1, BRD3OS, KLHL6, UFSP1, ENSG00000260851, AC110769.2, PDLIM2, GPR137, SPRYD4, HNRNPF, FNDC11, SDC3, KCNIP2, PIP4K2B, ENSG00000225880, TNNT2, STIM2-AS1, TCTA, DOK4, CDK5RAP3, TSPAN17,
DHRS13, MIB2, ENSG00000224086, DAB1, RUFY4, PTMA, AHCYL1, ZBTB22, LOC105372480, ALG1L10P, CTNNBIP1, FAU, LTBP4, DEDD, PLTP, SLC16A3, NRSN2, PGD, SPAG7, OST4, KISS1R, GCSH, NUFIP2, IFFO1, HEXIM1,
NR2F6, PLA2G6, ANTXR2, SLC9A1, ENSG00000279422, SH2D3A, PTER, PCGF3

Factor: HDGF (heparin binding growth factor)
